Organism: Homo sapiens
Source: Orphanet rare diseases and associated genes

Associated genes (1):
- YY1AP1 (YY1 associated protein 1): disease-causing germline mutation(s), PMID:27939641

Disease: Grange syndrome
A rare genetic multiple congenital anomalies/dysmorphic syndrome characterized by early onset of hypertension and multifocal stenotic lesions of various arteries (including cerebral, renal, abdominal, and coronary). Variable additional features include learning difficulties, mild facial dysmorphism, anomalies of the fingers and toes, bone fragility, and congenital heart defects.
Identifier: ORPHA:79094
Parent terms: is a Rare developmental defect with connective tissue involvement; is a Multiple congenital anomalies/dysmorphic syndrome-intellectual disability; is a Multiple congenital anomalies/dysmorphic syndrome without intellectual disability; is a Genetic multiple congenital anomalies/dysmorphic syndrome-intellectual disability; is a Genetic multiple congenital anomalies/dysmorphic syndrome without intellectual disability
